# mantle cell lymphoma

Organism: Drosophila melanogaster
Source: Alliance of Genome Resources disease annotations
Evidence codes: IEA electronic annotation

A B-cell lymphocytic neoplasm due to CD5 positive antigen-naive pregerminal center B-cell within the mantle zone that surrounds normal germinal center follicles.

Associated genes (3):
- Btk (Bruton tyrosine kinase): implicated via orthology, IEA based on BTK (Hsa)
- CG10283 (uncharacterized protein): implicated via orthology, IEA based on CCDC50 (Hsa)
- CycD (Cyclin D): implicated via orthology, IEA based on Ccnd2 (Mmu) | marker via orthology, IEA based on CCND1 (Hsa)

Identifier: DOID:0050746
Synonyms: Centrocytic Small-Cell Lymphoma; centrocytic small-cell lymphomas; Diffuse Lymphocytic Lymphoma, Poorly Differentiated; Lymphoma, Lymphocytic, Diffuse, Intermediate Differentiated; Lymphoma, Lymphocytic, Intermediate; Mantle-Cell Lymphomas
Parent terms: is a B-cell lymphoma
